Reactome 2022
Organism: Homo sapiens
Source: Enrichr
Each entry lists genes taking part in a curated pathway.

Biosynthesis Of Maresin-Like SPMs R-HSA-9027307: LOC107987479, CYP2C9, CYP2C8, CYP1A2, CYP3A4, CYP2E1
Biosynthesis Of Maresins R-HSA-9018682: LOC107987479, CYP2C9, CYP2C8, ALOX5, EPHX2, CYP1A2, CYP3A4, CYP2E1
CD22 Mediated BCR Regulation R-HSA-5690714: IGLL5, LYN, CD79B, CD79A, PTPN6, CD22
CDC6 Association With ORC:origin Complex R-HSA-68689: SLC25A2, ORC6, ORC5, MCM8, ORC4, ORC3, CDC6, SLC25A15
CLEC7A/inflammasome Pathway R-HSA-5660668: IL1B, PYCARD, RELA, CASP8, NFKB1, MALT1
CREB Phosphorylation R-HSA-199920: RPS6KA5, CREB1, RPS6KA1, GDNF, MAPKAPK2, RPS6KA3, RPS6KA2
CREB1 Phosphorylation Thru Activation Of CaMKII/CaMKK/CaMKIV Cascasde R-HSA-442729: CREB1, CAMK2B, CAMK4, CAMK2G, CAMKK1, CAMKK2, KPNA2, CALM1
CREB3 Factors Activate Genes R-HSA-8874211: MBTPS1, CREB3L1, MBTPS2, CREB3L4, CREB3L2, DCSTAMP, CREB3L3, CREBRF
Ca2+ Activated K+ Channels R-HSA-1296052: KCNMB1, KCNMA1, KCNMB3, KCNN1, KCNMB4, KCNN2, KCNN3, KCNN4
Cation-coupled Chloride Cotransporters R-HSA-426117: SLC12A3, SLC12A4, SLC12A5, SLC12A6, SLC12A1, SLC12A2, SLC12A7
ChREBP Activates Metabolic Gene Expression R-HSA-163765: ACLY, PKLR, FASN, MLXIPL, AGPAT1, ACACB, ACACA
Choline Catabolism R-HSA-6798163: ALDH7A1, DMGDH, BHMT, SARDH, SLC44A1, CHDH
Chylomicron Clearance R-HSA-8964026: APOE, LDLRAP1, LIPC, LDLR, APOB
Classical Antibody-Mediated Complement Activation R-HSA-173623: C1QC, IGLL5, C1QB, C1QA, C1R, C1S
Cobalamin (Cbl) Metabolism R-HSA-9759218: MTRR, MMAB, MMUT, MTR, MMACHC, MMADHC
Coenzyme A Biosynthesis R-HSA-196783: SLC25A16, PANK3, PANK4, PANK1, PANK2, PPCS, PPCDC, COASY
Conjugation Of Benzoate With Glycine R-HSA-177135: GLYATL3, GLYATL2, GLYATL1, ACSM1, ACSM2B, GLYAT
Conjugation Of Salicylate With Glycine R-HSA-177128: GLYATL3, GLYATL2, ACSM4, GLYATL1, ACSM2A, ACSM2B, GLYAT, ACSM5
Constitutive Signaling By NOTCH1 t(7;9)(NOTCH1:M1580 K2555) Translocation Mutant R-HSA-2660826: NOTCH1, JAG1, JAG2, ADAM17, ADAM10, DLL1, DLL4
Cross-presentation Of Particulate Exogenous Antigens (Phagosomes) R-HSA-1236973: NCF2, ITGB5, NCF4, CYBB, CYBA, ITGAV, NCF1, CD36
DEx/H-box Helicases Activate Type I IFN And Inflammatory Cytokines Production R-HSA-3134963: MYD88, RELA, DHX9, DHX36, IRF7, NFKB1, NFKB2
DNA Damage Reversal R-HSA-73942: ALKBH3, FTO, ALKBH5, ASCC1, MGMT, ASCC2, ALKBH2, ASCC3
DNA Replication Initiation R-HSA-68952: POLA1, POLA2, POLE, POLE2, PRIM2, POLE3, POLE4, PRIM1
Defective B4GALT1 Causes B4GALT1-CDG (CDG-2d) R-HSA-3656244: ACAN, B4GALT1, LUM, OMD, OGN, PRELP, FMOD, KERA
Defective CHST14 Causes EDS, Musculocontractural Type R-HSA-3595174: VCAN, BCAN, NCAN, BGN, CHST14, CSPG5, CSPG4, DCN
Defective CHST3 Causes SEDCJD R-HSA-3595172: VCAN, BCAN, NCAN, BGN, CSPG5, CSPG4, CHST3, DCN
Defective CHST6 Causes MCDC1 R-HSA-3656225: ACAN, LUM, OMD, OGN, PRELP, FMOD, KERA, CHST6
Defective CHSY1 Causes TPBS R-HSA-3595177: VCAN, BCAN, NCAN, CHSY1, BGN, CSPG5, CSPG4, DCN
Defective CSF2RA Causes SMDP4 R-HSA-5688890: SFTPB, SFTPC, SFTPD, SFTPA1, SFTPA2, CSF2RA, CSF2RB
Defective F9 Activation R-HSA-9673221: F9, ZNF160, GP5, GP1BA, GP9
Defective HLCS Causes Multiple Carboxylase Deficiency R-HSA-3371599: PROC, HLCS, PCCB, PCCA, MCCC1, MCCC2, ACACA
Defective LFNG Causes SCDO3 R-HSA-5083630: NOTCH3, LFNG, NOTCH4, NOTCH1, NOTCH2
Defective RIPK1-mediated Regulated Necrosis R-HSA-9693928: CASP8, TRADD, FADD, RIPK1, TANK
Defective ST3GAL3 Causes MCT12 And EIEE15 R-HSA-3656243: ACAN, LUM, OMD, OGN, PRELP, FMOD, KERA, ST3GAL3
Defective Factor IX Causes Hemophilia B R-HSA-9668250: FAM110A, F8, F9, GGCX, ZNF160, GP5, GP1BA, GP9
Defective Factor VIII Causes Hemophilia A R-HSA-9662001: TPST2, FAM110A, F8, F9, VWF, TPST1, TTF2
Defects In Biotin (Btn) Metabolism R-HSA-3323169: PROC, HLCS, PCCB, PCCA, MCCC1, MCCC2, SP8, ACACA
Digestion Of Dietary Lipid R-HSA-192456: PNLIPRP2, LIPF, PNLIPRP3, PNLIPRP1, CLPS, CEL, PNLIP
Diseases Of Base Excision Repair R-HSA-9605308: NEIL3, NTHL1, OGG1, NEIL1, MUTYH
Diseases Of Mismatch Repair (MMR) R-HSA-5423599: MLH1, MSH3, MSH6, MSH2, PMS2
